poorly
Homo sapiens, Harmonizome dataset GeneRIF Biological Term Annotations

Set type: biological term
Association: gene-biological term associations from literature-supported statements describing functions of genes
Measurement: association by literature curation

Genes (213):
FA2H, WASF2, SLC7A5, APOA5, TFPI2, MGMT, ANG, MYC, CDH13, APOA1, TP53, SUMO3, DPP9, HSPD1, CFTR, IL6R, IL6, CCN5, PRTN3, TNFSF10, MDM2, CD200, GALNT3, FASLG, XIST,
RGS16, CCL21, KRT20, EWSR1, EZHIP, IDH1, GRN, MICA, LY6D, MIR122, SSTR5, NANOG, EFNB2, WNT8B, LIMS1, SMARCA2, STK11, MUC1, CHGA, AURKA, NME1, MAPK14, NUTM1, IER2, HMGA1,
TGIF1, TGFBR1, SERPINA6, PAX8, TP63, TGFB1, VCAM1, PRLR, RASSF1, LGALS3, CD40, EZH2, FBXW7, MET, EPCAM, CD274, KIT, NDRG1, CLEC7A, DYRK1A, AKAP3, FOXP3, EIF4G1, KCNH2, KLC1,
IGFBP3, TLR9, ACTN4, SST, AR, PDP1, IL10, SMAD4, CASP8, HK2, NRP1, MUC2, LEPR, COL18A1, GSK3B, KRT5, CDX2, MLH1, CALB2, ASCL1, SOX2, LPL, MTOR, SPINT2, SNCA,
CMTM5, PKP1, NXF1, EPHX2, EDN1, ERCC2, BIRC5, CDKN3, AGPAT2, BCL11B, MBTD1, ESR2, CTNNB1, MBL2, CAMTA1, PTPN13, POU5F1, ERBB2, CARM1, MSH2, DCAF1, NPY, PRNP, PAX6, PRKCD,
FGG, BAG1, COX5B, HRAS, ELK1, PIK3R1, NKX2-1, NPRL2, MYOD1, ID1, SELP, GRM6, IGF1R, RECK, FST, TUBB3, CDKN2A, CAPN3, TLR2, EGFR, TNF, G0S2, ZBTB33, DNMT3A, GPX4,
IGF2BP3, CD53, CRYAA, CCL19, ITGB8, LEP, ESR1, FPR1, CTSD, BCL2L1, DUSP6, COMT, HOXD3, PTGS2, KDR, KRT9, NEUROD1, SQSTM1, NPPB, PI3, ING1, BAX, RFXAP, PAX5, MMP8,
LRPAP1, WNT5A, SRPX, STMN1, PLAUR, BRAF, ADIPOQ, GAST, HSPA4, IFNB1, ALOX5, FOLH1, NR4A2, ADPRH, RRM2, ABCC2, ERCC1, CIP2A, FHIT, CD1C, MICB, NAPSA, PNPLA2, ST14, KRT19,
KCNA3, TIMP1, JAK2, BCL2, MIF, GPC1, CRTC2, PLIN1, PRKCZ, DDB1, AOC3, NES, FAS
